Organism: Homo sapiens
Source: UniBind robust binding sites (part 3 of 7)
Method: ChIP-seq peaks with a well-placed motif match, within 1000 bases of a transcription start site; from most of the collection's experiments

Genes with a site, most supported first, continued:
ENSG00000289440, AL353743.2, KIF27P2, ISCA1, DAPK1, NFIL3, HABP4, ZNF510, CCDC180, ANP32B, CTNNAL1, AL138895.1, MEGF9, RAB14, DAB2IP, AL161731.1, STXBP1, PTRH1, CDK9, MIR3960, MIR2861, PIP5KL1, CERCAM, SET, ABL1,
GTF3C4, DDX31, SARDH, RXRA, TMEM141, ENSG00000272896, RABL6, ENSG00000148362, NPDC1, ENTPD2, BX255925.1, STS, PUDP, MIR4767, RAB9A, RBBP7, SMS, ENSG00000288908, PRAF2, CITED1, PBDC1, TIMM8A, ZMAT1, BEX2, MORF4L2,
ENSG00000231154, NKRF, ENSG00000289864, MAMLD1, MTMR1, ENSG00000063587, MECP2, ENSG00000272438, SAMD11, GNB1, GNB1-DT, ARHGEF16, LRRC47, ACOT7, HES2, PER3, PIK3CD, CLSTN1, KAZN, EFHD2, LOC124903852, EPHA2, CROCCP3, CAMK2N1, ENSG00000289402,
PINK1, ZBTB40, HNRNPR, SRSF10, STPG1, UBXN11, CD52, ARID1A, WASF2, PPP1R8, ENSG00000286433, THEMIS2, SRSF4, BSDC1, NHSL3, FNDC5, HPCA, ADPRS, INPP5B, BMP8B, LOC101929536, CTPS1, PPIH, C1orf210, AL139289.3,
ELOVL1, ENSG00000288772, IPO13, ENSG00000288573, LOC107984948, ENSG00000291138, EPS15, IFT25, LRRC42, USP24, HSD52, FGGY, TM2D1, FOXD3, FOXD3-AS1, AK4, DNAI4, ENSG00000289394, GNG12-AS1, USP33, DDAH1, GBP3, CDC7, TGFBR3, MTF2,
SLC71A1, ENSG00000288826, GNAT2, CTTNBP2NL, MOV10, PHGDH, SRGAP2C, RUMY2, RNVU1-15, PLEKHO1, LOC112268239, PRUNE1, MINDY1, GABPB2, S100A11, ENSG00000289935, TPM3, IL6R-AS1, IGSF8, COPA, NCSTN, USP21, AL590714.1, NUF2, RGS5,
LOC127814295, SCYL3, VAMP4, COP1, ENSG00000227141, ENSG00000273004, NEK7, AC104461.1, CAMSAP2, SHISA4, BTG2, ETNK2, LEMD1, AC244034.2, CD46, UTP25, BATF3, NSL1, TATDN3, DUSP10, SRP9, LINC01703, ACBD3, CDC42BPA, RAB4A,
RAB4A-AS1, CCSAP, FAM89A, ERO1B, AKT3, COX20, DRC8, ENSG00000272195, AHCTF1, IDI1, SFMBT2, FAM107B, NMT2, NSUN6, COMMD3, COMMD3-BMI1, ANKRD26, ZNF438, ZNF22-AS1, ZNF22, RHOBTB1, ENSG00000289834, NRBF2, MACROH2A2, DUSP13B,
ZMIZ1, GHITM, AL844892.2, PANK1-AS1, SORBS1, TM9SF3, BTRC, MIR146B, SUFU, AL360182.2, RBM20, FGFR2, ATE1, ENSG00000226864, EDRF1, EDRF1-DT, AL158835.2, PTPRE, ENSG00000226900, TUBGCP2, ZNF511, ZNF511-PRAP1, BET1L, GATD1, GATD1-DT,
AP2A2, TOLLIP, TOLLIP-DT, NAP1L4, FAM86GP, TAF10, CYB5R2, WEE1, SBF2-AS1, SBF2, LOC101928053, ENSG00000286959, PARVA, PSMA1, PRMT3, AC006299.1, SVIP, DNAJC24, DCDC1, HIPK3, TRIM44, TP53I11, SLC35C1, DGKZ, MADD,
SLC43A3, ENSG00000255073, ENSG00000255139, PATL1, CPSF7, SDHAF2, ENSG00000256591, LOC101927495, FADS3, AHNAK, HNRNPUL2-BSCL2, POLR2G, RTN3, DNAJC4, MIR7155, CDCA5, ZFPL1, TM7SF2, AP003068.1, CDC42EP2, LOC105369344, ENSG00000290057, ENSG00000278050, AP000769.2, AP5B1,
CNIH2, ENSG00000245156, YIF1A, PELI3, RBM14, RBM14-RBM4, RAD9A, TBC1D10C, FAM86C2P, CHKA, ENSG00000255236, C11orf24, LOC105369363, TESMIN, ARHGEF17, RAB6A, AP002770.1, RNF169, UVRAG, ENSG00000255507, LRRC32, NDUFC2, NDUFC2-KCTD14, USP35, KCTD21,
NARS2, ANKRD42, ANKRD42-DT, HIKESHI, CFAP300, YAP1, RDX, ARHGAP20, KMT2A, AP001267.2, ARHGEF12, UBASH3B, ZNF202, ENSG00000290080, STT3A, ENSG00000149557, HYLS1, CDON, ST14, B4GALNT3, FKBP4, ENSG00000256030, TNFRSF1A, ACRBP, ATN1,
LPCAT3, FOXJ2, RIMKLB, LRP6, FAM234B, INTS13, FGFR1OP2, TM7SF3, FAR2, AMN1, AMN1-AS1, SLC38A2, SLC38A2-AS1, HDAC7, KMT2D, MCRS1, FMNL3, POU6F1, KRT8, TNS2, TNS2-AS1, ATF7, ATF7-NPFF, HOXC13, ENSG00000251151,
ENSG00000273049, HOXC9, IKZF4, PAN2, SHMT2, AC137834.2, KIF5A, METTL1, EEF1AKMT3, DYRK2, DUSP6, UBE2N, ANKS1B, AC078916.1, DRAM1, GLTP, AC007834.1, UNC119B, ENSG00000279001, DIABLO, ANKLE2, ZNF26, LOC124903134, ATP8A2, RNF6,
AL138966.2, MTUS2, ENSG00000225039, UBE2L5, RFC3, UFM1, LINC00571, MTRF1, GTF2F2, KPNA3, AL136301.1, ENSG00000275559, ENSG00000276089, FBXL3, MYCBP2-AS1, MYCBP2, LOC127898562, RBM26, STK24, ENSG00000224418, TMTC4, GRTP1, RASA3, C14orf93, LOC105370705,
IPO4, AL136295.17, NFATC4, KHNYN, CBLN3, SCFD1, HEATR5A, HEATR5A-DT, KLHL28, TOGARAM1, PRPF39, PRPF39-DT, SOS2, MAP4K5, ATL1, FERMT2, AL352979.4, JKAMP, L3HYPDH, VTI1B, ZFYVE26, AL133313.1, AC004825.2, ZFYVE1, NPC2,
ISCA2, LTBP2, GPR68, ATXN3, GOLGA5, UNC79, IFI27L2, SYNE3, SYNE3-AS1, C14orf132, PAPOLA, ENSG00000260806, CYP46A1, BEGAIN, ZNF839, ZFYVE21, KIF26A, MIR4710, INF2, JAG2, NUDT14, ENSG00000257622, ARHGAP11B-DT, ARHGAP11B, LINC02352,
LPCAT4, MEIS2, KNSTRN, CHST14, EHD4, HAUS2, LRRC57, ENSG00000285942, PDIA3, CATSPER2P1, TCF12, ENSG00000285253, TCF12-DT, LACTB, APH1B, USP3-AS1, AC100830.2, AC100830.3, PLEKHO2, ENSG00000249240, HACD3, ENSG00000259347, PIAS1, HEXA, HEXA-AS1,
ENSG00000260729, STRA6, EDC3, AC105137.2, PTPN9, SNUPN, ENSG00000260235, TSPAN3, TBC1D2B, SH2D7, MORF4L1, ARNT2, ARNT2-DT, HDGFL3, AEN, POLG, POLG-DT, MCTP2, NR2F2, LUNAR1, LYSMD4, CHSY1, TM2D3, ENSG00000289028, RAB11FIP3,
NUBP2, SPSB3, MSRB1, NDUFB10, NTN3, PDPK1, SRRM2-AS1, ELOB, AC092117.1, PRSS30P, MMP25, GLYR1, CARHSP1, CARHSP1-DT, GRIN2A, DEXI, RSL1D1, ENSG00000263307, SNX29, NPIPB2, PKD1P6, AC126763.1, MIR3180-4, METTL9, PRKCB,
SULT1A2, SH2B1, ALDOA, BCL7C, MIR762, PYCARD, PYCARD-AS1, ZNF267, PLLP, CX3CL1, CIAO2B, CES2, LOC100505942, AC027682.4, PSKH1, SLC7A6, TANGO6, UTP4, WWP2, DDX19B, ENSG00000260537, FCSK, CFDP1, AC009163.7, GABARAPL2,
CIBAR2, ZNF778-DT, ENSG00000197912, URAHP, GEMIN4, DBIL5P, ABR, YWHAE, CRK, SLC43A2, EMC6, TAX1BP3, CAMKK1, GLTPD2, PLD2, CLDN7, PLSCR3, EIF4A1, ENSG00000264772, ATP1B2, ENSG00000279152, CTC1, USP43, AC118755.2, ZNF18,
ENSG00000289910, COX10, COX10-DT, ZNF624, AC098850.2, FLCN, ENSG00000264187, SMCR8, TOP3A, TVP23B, TMEM11, TMEM11-DT, SARM1, NEK8, AC104564.4, ENSG00000278977, PSMD11, SLFN11, RDM1, LHX1, AATF, CWC25, MIR4727, RPL23, SNORA21,
ERBB2, NR1D1, RARA-AS1, IGFBP4, NT5C3B, KLHL11, KAT2A, RND2, NBR2, MPP2, RUNDC3A, SLC25A39, LOC124904009, TBKBP1, SNF8, ENSG00000289021, PDK2, ENSG00000250282, UTP18, AKAP1, AKAP1-DT, TSPOAP1, ENSG00000289147, RAD51C, TEX14,
IGBP1C, MAP3K3, CCDC47, DDX42, GNA13, RGS9, AC005544.1, ENSG00000227036, SSTR2, ENSG00000264860, FDXR, USH1G, OTOP2, HID1, TRIM65, AC087289.2, MFSD11, SRSF2, AC100791.2, CCDC137, OXLD1, GPS1, RFNG, WDR45B, ENSG00000279613,
RAB31, AFG3L2, CEP192, GATA6, ANKRD29, SS18, DSG2, TPGS2, KIAA1328, HAUS1, SMAD4, ENSG00000289868, ATP8B1-AS1, PMAIP1, RELCH, PIGN, CYB5A, AC090398.2, ENSG00000267409, MIER2, C2CD4C, POLRMT, KISS1R, ARID3A, MIDN,
ENSG00000288704, DAZAP1, LINC01775, MFSD12, AC005786.2, PIP5K1C, TJP3, PTPRS, NDUFA11, VMAC, ENSG00000267314, ENSG00000267740, ENSG00000284490, GTF2F1, ENSG00000214347, MIR6790, SLC25A23, VAV1, AC022146.2, ENSG00000167774, RPS28, NDUFA7, HNRNPM, ENSG00000279827, ENSG00000266950,
ANGPTL6, EIF3G, DNMT1, CDKN2D, KANK2, TRIR, RTBDN, MAST1, NFIX, AC011446.3, DCAF15, MISP3, NOTCH3, WIZ, CYP4F22, ENSG00000279198, EPS15L1, ENSG00000289330, MED26, ENSG00000141979, SMIM7, TMEM38A, USE1, OCEL1, MIR3189,
ISYNA1, TMEM59L, SUGP2, ARMC6, ENSG00000064489, RFXANK, ENSG00000213999, BORCS8, NR2C2AP, C19orf12, ENSG00000289030, CCNE1, DPY19L3, DPY19L3-DT, RHPN2, DMKN, ZNF461, SPINT2, ENSG00000269547, PLEKHG2, COQ8B, CIC, BCL3, IGFL4, DACT3,
DACT3-AS1, SAE1, CYTH2, LOC105372430, SPHK2, CA11, RRAS, ZNF473CR, ZNF473-AS1, KLK6, AC011483.1, ENSG00000269388, LINC01530, RPS9, UBE2S, FIZ1, ZNF524, ZNF865, U2AF2, EPN1, AC008735.2, AC006116.9, ZNF542P, ZNF470, ZNF470-DT,
ZNF274, FAM110C, SNTG2, SNTG2-AS1, TRAPPC12, ENSG00000236008, TRIB2, AC009486.2, SDC1, GDF7, CENPO, PTRHD1, EFR3B, PREB, TRMT61B, LBH, SPAST, FEZ2, SULT6B1, CEBPZOS, SRSF7, STON1-GTF2A1L, STON1, CCDC88A, OTX1,
LGALSL, ENSG00000223935, ENSG00000288986, SLC1A4, GFPT1, ALMS1, ENSG00000285068, BOLA3, BOLA3-DT, WDR54, ENSG00000159239, C2orf81, POLE4, CHMP3, DUSP2, CRACDL, LONRF2, TBC1D8-AS1, IL18R1, SLC20A1, ENSG00000237753, MIR1302-3, ENSG00000287165, WASH2P, ACTR3,
ACTR3-AS1, INSIG2, LINC01823, ERCC3, AC068282.1, AC068282.2, UGGT1, ENSG00000289982, ARL5A, STAM2, AC079790.2, GRB14, STK39, FASTKD1, DLX2, DLX2-DT, CDCA7, LOC100289479, HOXD8, PLEKHA3, ENSG00000260742, DNAJC10, FAM171B, PMS1, ORMDL1,
SATB2, FTCDNL1, NIF3L1, PPIL3, ICA1L, MAP2, BARD1, SNHG31, AC021016.3, ABCB6, DNAJB2, GMPPA, AC053503.5, SLC4A3, FARSB, AC112721.2, SOX12, TCF15, FAM110A, IDH3B, ENSG00000228293, AL050403.2, BFSP1, DSTN, SMIM26,
ENSG00000284776, ACSS1, ID1, ENSG00000289875, DNMT3B, MAPRE1, E2F1, GDF5, CEP250, SCAND1, AL035420.1, NORAD, TGIF2-RAB5IF, SRC, ARHGAP40, ACOT8, ZSWIM3, NCOA3, SPATA2, SLC2A4RG, OPRL1, RGS19, MRPL39, SOD1, ENSG00000234509,
IFNAR2, IFNAR2-IL10RB, SETD4, ENSG00000236677, MORC3, AP000692.2, HLCS-AS1, ETS2, RRP1, UBE2G2, ENSG00000236519, ITGB2, BID, ESS2, ENSG00000260924, ENSG00000289481, YDJC, YPEL1, RNA5SP493, SLC2A11, AP000350.5, HPS4, SRRD, Z99774.1, MIATNB,
ENSG00000275942, ENSG00000276991, KREMEN1, ZMAT5, UQCR10, SLC35E4, SFI1, RBFOX2, KCTD17, ENSG00000231467, SSTR3, CARD10, LGALS1, AL031590.1, SACK1F, L3MBTL2, PARVB, TRMU, CERK, TRCR1, MOV10L1, MAPK11, CIMAP1B, BHLHE40-AS1, MTMR14,
BRPF1, CHCHD4, TMEM43, NR2C2, FGD5-AS1, RBSN, ENSG00000289750, RFTN1, SATB1, KAT2B, TGFBR2, OSBPL10, ZNF860, FBXL2, LOC124909362, EXOG, MYRIP, PTPN23, PTPN23-DT, IP6K1, TEX264, LOC124906237, RPL29, DUSP7, TKT,
ARHGEF3, DENND6A, DENND6A-DT, FLNB, PDHB, SUCLG2, SUCLG2-DT, FOXP1, LINC00960, NXPE3, CD47, TIMMDC1, ENSG00000272662, CHST13, GATA2, PLXND1, AMOTL2, PCCB, NCK1, NCK1-DT, RNF7, ENSG00000285558, PLSCR1, HLTF, HLTF-AS1,
WWTR1, WWTR1-AS1, SERP1, SIAH2, ENSG00000289005, ENSG00000240875, IL12A-AS1, KPNA4, KRT8P12, AC069243.1, MECOM, ACTRT3, AC078802.1, TBL1XR1, ZMAT3, MFN1, TTC14, TTC14-DT, SOX2, ENSG00000289435, SNHG33, PSMD2, TMEM41A, TMEM41A-DT, LOC102724877,
ENSG00000260261, DLG1, DLG1-AS1, DGKQ, SPON2, NSD2, SH3BP2, SLC75A1, MRFAP1, BLOC1S4, ZNF518B, CPEB2, ZBED11, ENSG00000288606, SEL1L3, RELL1, WDR19, ENSG00000249207, AC009570.1, MTHFD2L, AC093677.2, ANXA3, PRDM8, FGF5, SCD5,
LIN54, HPSE, NKX6-1, C4orf36, SLC9B1, CXXC4, PAPSS1, SEC24B, SEC24B-AS1, NEUROG2-AS1, GAB1, SMAD1, PPID, HMGB2, ENSG00000288728, STOX2, AC099343.2, ENSG00000271538, ENSG00000225138, AC112176.1, ZNF622, ENSG00000289112, C5orf22, DROSHA, ZFR,
SUB1, RAD1, BRIX1, EGFLAM, LIFR, LIFR-AS1, MIR3650, SETD9, PLK2, KIF2A, ENSG00000288643, LINC02219, CENPH, ENSG00000280187, IQGAP2, LHFPL2, MEF2C-AS1, PCSK1, LNPEP, KCNN2, PRDM6-AS1, TCF7, SKP1, MACROH2A1, AC026691.1,
GFRA3, ENSG00000120709, REEP2, SIL1, PAIP2, UBE2D2, APBB3, SLC35A4, ARAP3, FBXO38, ENSG00000247199, SMIM3, SAP30L, SAP30L-AS1, HAVCR2, MED7, CCNJL, C1QTNF2, LINC01366, NEURL1B, DUSP1, AC110011.1, KIAA1191, GPRIN1, NSD1,
PRR7, COL23A1, MAML1, ENSG00000285865, ENSG00000272277, TUBB2B, ENSG00000288840, RREB1, MAK, SMIM13, ENSG00000288851, ENSG00000204709, MDC1, IER3, SFTA2, ENSG00000233529, CLIC1, ATF6B, HSD17B8, ILRUN, ILRUN-AS1, PPARD, TBC1D22B, TMEM217, TMEM217B,
RNF8, MDGA1, TJAP1, MRPS18A, ENPP5, RCAN2, LRRC1, LRRC1-DT, ZNF451, BAG2, ENSG00000226803, PGM3, RWDD2A, ZNF292, LOC124901355, RNGTT, ENSG00000280277, ENSG00000289931, UBE2J1, MMS22L, MIR2113HG, POU3F2, ASCC3, ENSG00000260000, OSTM1,
ENSG00000287044, FOXO3, SESN1, SLC16A10, HDAC2, ENSG00000228624, CEP85L, PTPRK, ENSG00000289190, AHI1, AHI1-DT, BCLAF1, LOC124901408, FBXO30, EPM2A-DT, SHPRH, SCAF8, AL135910.1, LOC102724511, LOC105378153, FAM20C, PRKAR1B, SUN1, COX19, BRAT1,
ETV1, TSPAN13, SP8, LINC02981, TAX1BP1, TAX1BP1-AS1, CREB5, PLEKHA8, NT5C3A, ENSG00000228015, MATCAP2, ENSG00000226212, TRG-AS1, NUDCD3, LINC03211, GRB10, ENSG00000223475, CCT6A, PSPH, VKORC1L1, TPST1, AUTS2, CT66, BAZ1B, BCL7B,
ABHD11, RFC2, LINC03009, PCLO, ELAPOR2, CROT, TP53TG1, ENSG00000273623, ENSG00000276185, CLDN12, ENSG00000273299, AP4M1, PCOLCE, MUC12-AS1, VGF, FIS1, SH2B2, PRKRIP1, ORAI2, SYPL1, PRKAR2B, DUS4L, COG5, DUS4L-BCAP29, NRCAM,
IFRD1, LOC128031837, ENSG00000288640, MET, TSPAN33, AHCYL2, NRF1, AC078846.1, CEP41, KLF14, MTPN, ZC3HAV1L, FMC1, FMC1-LUC7L2, MKRN1, AGK, AGK-DT, ZNF425, RN7SL521P, KRABD3, ABCF2, ABCF2-H2BK1, MNX1, ENSG00000243479, UBE3C,
DNAJB6, FAM86B3P, MSRA, ENSG00000260093, AC034111.2, FDFT1, ENSG00000255144, TUSC3, MICU3, ENSG00000289225, SLC7A2, RHOBTB2, LOXL2-AS1, PPP2R2A, TRIM35, PTK2B, LEPROTL1, ENSG00000289334, DCTN6, DCTN6-DT, FGFR1, TACC1, GPAT4, ENSG00000253133, KAT6A,
RNF170, HOOK3, MIR4469, SPIDR, MCM4, PRKDC, UBE2V2, ENSG00000289275, PCMTD1, ENSG00000228801, TGS1, TMEM68, GGH, YTHDF3, ENSG00000270673, MTFR1, CSPP1, COPS5, CIBAR1, CIBAR1-DT, CFAP418, NIPAL2, ENSG00000253395, GRHL2, GRHL2-DT,
LRP12, EBAG9, EBAG9UORF, AARD, THEM6, LNCOC1, LYNX1, LYNX1-SLURP2, GFUS, MAPK15, SCRT1, KIFC2, SLC33A2, COMMD5, C8orf33, PUM3, ENSG00000289552, BRD10, MIR4665, KDM4C, ZDHHC21, ACER2, AL391834.3, CDKN2A, AQP3,
DNAJB5-DT, RNF38, ALDH1B1, FRG1HP, TJP2, PRUNE2, TLE4, GKAP1, LOC124900638, NXNL2, ZNF484, ZNF367, AL133477.2, CORO2A, SLC44A1, TEX48, RABGAP1, ENSG00000286718, GAPVD1, PBX3, ENSG00000229582, TTC16, AL161785.2, AL353803.4, PTGES,
TOR1A, MED22, RPL7A, ADAMTSL2, KCNT1, GPSM1, AGPAT2, LCN10, LINC02908, ZMYND19, MSL3, ENSG00000282840, CXorf58, APOO, KRABD4, JADE3, ARAF, ENSG00000289890, ZNF630, AC244636.3, SUV39H1, PRICKLE3, TSPYL2, APEX2, MTMR8,
LOC105373244, IL2RG, ENSG00000285171, TAF1, ERCC6L, FTX, ENSG00000277922, UPRT, BTK, GLA, HNRNPH2, TCEAL8, PRPS1, DOCK11, UBE2A, SEPTIN6, ENSG00000279601, ZDHHC9, ENSG00000235189, BCORL1, ARHGAP36, LINC01201, HPRT1, LINC00629, RTL8A,
ZNF449, ZNF75D, MAP7D3, EOLA2, EOLA2-DT, ZNF185, LOC105373373, PLXNA3, DKC1, FUNDC2, AGRN, DVL1, VWA1, ATAD3B, ATAD3A, NPHP4, AL031848.2, KIAA2013, ENSG00000227959, CPLANE2, ATP13A2, ENSG00000288636, UBR4, CDA, EIF4G3,
LINC02596, ID3, RPS6KA1, KDF1, ENSG00000233975, TAF12, AL137857.1, ENSG00000290045, MTMR9LP, MARCKSL1, AL109945.1, SYNC, S100PBP, YARS1, RNF19B, GJB3, MAP7D1, FHL3, HEYL, COL9A2, SMAP2, SCMH1, SCMH1-DT, AC093151.8, ZNF691,
TMEM125, SLC6A9, PTCH2, TESK2, ENSG00000288208, TMEM69, MKNK1, FOXD2, TTC39A, TXNDC12, ZFYVE9, COA7, ZYG11A, LRP8, ENSG00000225675, TCEANC2, TMEM59, MIR4781, JUN, SRSF11, AL353771.1, ZRANB2, ZRANB2-DT, CTBS, ENSG00000284882,
C1orf52, HS2ST1, SELENOF, PKN2, PKN2-AS1, LRRC8C, LRRC8C-DT, ENSG00000271949, RPL5, AC104453.1, PLPPR5, PLPPR5-AS1, WDR47, KCNC4, TAFA3, SLC16A1, ATP1A1-AS1, EMBP1, AL592494.2, RNVU1-14, AC245014.3, H2AC20, H2BC21, ADAMTSL4, MCL1,
LOC107985203, BNIPL, LYSMD1, ENSG00000163156, PIP5K1A, POGZ, DENND4B, IL6R, SHC1, CKS1B, ASH1L, GON4L, RXFP4, ARHGEF2, ARHGEF2-AS2, MEX3A, SLC25A44, AL590666.3, HDGF, PRCC, PEA15, PPOX, ENSG00000290115, AL831711.1, UCK2,
MAEL, ILDR2, TIPRL, BLZF1, NME7, CACYBP, LOC105371622, MRPS14, ENSG00000236021, QSOX1, ENSG00000230124, XPR1, GLUL, LAD1, AC119427.1, RNU6-89P, SYT2, LINC01353, ENSG00000288925, BTG2-DT, KLHDC8A, EIF2D, MAPKAPK2, LINC00467, ENSG00000287033,
LPGAT1, LPGAT1-AS1, DTL, INTS7, IARS2, HLX, HLX-AS1, WDR26, LBR, ENSG00000289602, EPHX1, OBSCN-AS1, LOC124904535, H2AC25, H2BC26, PGBD5, C1orf198, ENSG00000223393, TTC13, ARV1, EGLN1, AL360006.1, LYST, ZNF496, TRIM58,
TASOR2, ENSG00000278982, GATA3-AS1, USP6NL, USP6NL-AS1, BEND7, ENSG00000227175, RSU1, LOC105376435, VIM, ENSG00000279631, PIP4K2A, C10orf67, C10orf67-AS1, PRTFDC1, AL512598.1, ENSG00000285859, MPP7, WAC, ENSG00000254635, ZEB1-AS1, ENSG00000289412, PARD3, ZNF239, ARHGAP22,
LOC107984236, HNRNPH3, PBLD, RUFY2, SGPL1, ENSG00000289738, VSIR, USP54, ZSWIM8, NDST2, ENSG00000272916, CAMK2G, TBC1D12, PIK3AP1, MARVELD1, HPS1, HPS1-AS1, ENSG00000289758, BLOC1S2, SCD, ENSG00000231188, LZTS2, KAZALD1, ARMH3, C10orf95-AS1,
ENSG00000289744, LOC102724351, GPAM, SFXN4, BAG3, HMX3, CHST15, AL731577.2, ENSG00000289280, C10orf143, AL162274.1, PWWP2B, KNDC1, SIGIRR, PHRF1, IGF2, CD81, CD81-AS1, KCNQ1, TRPM5, CDKN1C, RHOG, ZNF215, AC087280.2, TUB,
TRIM66, RPL27A, DENND5A, IPO7, CTR9, CCDC34, BDNF, LMO2, NAT10, AL137224.1, MIR670, ALX4, MAPK8IP1, PHF21A, ATG13, HARBI1, CELF1, RTN4RL2, YPEL4, MED19, TMX2, TMX2-CTNND1, OSBP, LBHD1, UQCC3,
BSCL2, VEGFB, AP001453.1, PRDX5, CCDC88B, BATF2, SNX15, TIGD3, ENSG00000289883, ENSG00000290061, KCNK7, SIPA1, FIBP, BANF1, EIF1AD, ZDHHC24, ACTN3, RBM4B, MIR6860, RPS6KB2, CTTN, ENSG00000246889, FOLR1, NEU3, ARRB1,
RPS3, SNORD15A, AQP11, SYTL2, TMEM135, RAB38, ENSG00000245552, PGR, ENSG00000282728, YAP1-DT, ELMOD1, CUL5, AP003307.1, RNU6-44P, ENSG00000256717, ENSG00000279771, PCSK7, RNF214, CEP164, AP000892.1, DDX6, AP004609.3, OAF, GRIK4, ESAM,
ESAM-AS1, MSANTD2, MSANTD2-AS1, NFRKB, PRDM10, PRDM10-DT, CCDC77, CRACR2A, ENSG00000283138, PARP11, FERRY3, RAD51AP1, CD9, AC018653.3, HEBP1, PLEKHA5, MED21, STK38L, IPO8, DENND5B, DENND5B-AS1, FGD4, AC090630.1, TMEM117, RAPGEF3,
SLC48A1, DDN-AS1, DDN, LIMA1, TMT1A, ENSG00000289695, DAZAP2, FIGNL2, TARBP2, AC023509.3, CALCOCO1, PDE1B, ORMDL2, SARNP, MYL6, MYL6B-AS1, LRP1, ENSG00000257921, MON2, BTG1, ENSG00000245904, NR2C1, LTA4H, ACTR6, PAH,
ALDH1L2, WASHC4, CMKLR1, ISCU, UNG, FOXN4, HVCN1, ENSG00000290033, KSR2, SUDS3, LOC124903031, RAB35, RAB35-AS1, P2RX4, TMEM120B, RHOF, ARL6IP4, PITPNM2, MIR5188, TMEM132B, NOC4L, DDX51, FBRSL1, GOLGA3, SKA3,
MRPL57, ENSG00000234685, ENSG00000262619, TNFRSF19, ATP12A, KATNAL1, FRY, ALG5, EXOSC8, MRPS31, AL138963.4, LCP1, LRRC63, PHF11, EBPL, MIR3613, AL137060.3, INTS6-AS1, INTS6, MRPS31P5, ENSG00000250299, ENSG00000273784, TDRD3, LMO7, LMO7-AS1,
UBAC2, ENSG00000289594, IRS2, ANKRD10, ATP11A, ENSG00000274922, AL161668.4, OXA1L, OXA1L-DT, ENSG00000258457, ENSG00000259132, PSMB5, SLC7A8, SLC22A17, PSME1, FOXG1, LINC01551, BRMS1L, AL162311.3, TTC6, SEC23A, SEC23A-AS1, AL133485.3, TMX1, PELI2,
AL138995.1, C14orf39, PRKCH, PPP2R5E, ENSG00000261242, SYNE2, AKAP5, PLEKHG3, ENSG00000289290, MAX, RDH11, GALNT16, AL359317.1, ACOT6, BBOF1, ENTPD5, ABCD4, FOS, FLVCR2, TMEM63C, SEL1L, TC2N, GON7, BTBD7, AL133467.2,
SLC25A29, AL118558.3, ENSG00000289482, ENSG00000289207, ATP5MJ, ENSG00000258748, ENSG00000289840, IGHV4-34, ENSG00000259280, BMF, JMJD7-PLA2G4B, JMJD7, AC020659.2, SPTBN5, PLA2G4E-AS1, TTBK2, TP53BP1, MAP1A, GOLM2, ENSG00000289277, SPG11, AC051619.6, SHF, DMXL2, TEX9,
ADAM10, ENSG00000286897, SNX1, SNX22, OAZ2, PARP16, MAP2K1, CORO2B, GLCE, PARP6, CPLX3, RPP25, COMMD4, ENSG00000290666, CIB2, IDH3A, CTSH, ST20-MTHFS, ENSG00000288604, CEMIP, AP3B2, KLHL25, ABHD2, AC013565.3, RN7SL346P,
CRTC3, SV2B, AC127520.1, MIR3175, PGAP6, RPL23AP5, AL023881.1, PIGQ, METTL26, STUB1, STUB1-DT, METRN, ANTKMT, SOX8, CEROX1, TSR3, GNPTG, UNKL-AS1, MAPK8IP3, AL031710.2, MEIOB, TBL3, ENSG00000277602, GFER, DNASE1L2,
ABCA3, ABCA17P, TEDC2, ENSG00000260874, ATP6V0C, ENSG00000259784, LOC124903629, ZNF174, ZSCAN32, NLRC3, TRAP1, GLIS2, MGRN1, UBN1, ATF7IP2, AC133065.1, RMI2, LOC105371083, TXNDC11, MIR193BHG, PARN, ITPRIPL2, ENSG00000261427, REXO5, LDAF1,
DNAH3, RBBP6, NFATC2IP, ENSG00000279583, PRRT2, ENSG00000280893, CDIPT, CDIPTOSP, AC120114.2, ASPHD1, DOC2A, MAPK3, ITGAX, NUP93, NUP93-DT, CPNE2, AC010542.4, PHAF1, NOL3, E2F4, PLEKHG4, COG4, SF3B3, PSMD7, PSMD7-DT,
KARS1, ENSG00000166848, MON1B, KLHL36, USP10, CRISPLD2, ZNF469, SNAI3, RNF166, CTU2, PIEZO1, CBFA2T3, AC135782.3, CHMP1A, SPATA33, TUBB3, AC092143.2, AC133919.2, NXN, MIR22, RPA1, SMYD4, SMG6, SRR, SGSM2,
PAFAH1B1, DERL2, MIS12, ENSG00000262302, TMEM256, ENSG00000262481, NLGN2, CD68, CYB5D1, VAMP2, NTN1, TMEM220, TMEM220-AS1, ENSG00000285220, AC015908.2, ALKBH5, LLGL1, MIEF2, EPN2, PROCA1, ERAL1, FLOT2, AC024267.6, PHF12, TP53I13,
ENSG00000290082, AC011840.3, ENSG00000279431, TEFM, AC079336.1, AC079336.4, ENSG00000279781, RFFL, ENSG00000267312, NPEPPSP1, SOCS7, LOC101929494, MIR4734, AC006449.6, MLLT6, AC006449.2, ENSG00000279119, CACNB1, MED1, ORMDL3, LRRC3C, AC090844.2, THRA, P3H4, FKBP10,
RAB5C, ENSG00000267261, ENSG00000267658, TUBG1, RETREG3, AC100793.2, EZH1, PTGES3L-AARSD1, RUNDC1, PTGES3L, LOC124904138, G6PC3, HROB, FZD2, ENSG00000267446, ARHGAP27, CRHR1, RPRML, ENSG00000291209, ENSG00000262879, SCRN2, HOXB-AS3, ENSG00000244649, LINC03057, PHB1,
SPOP, MBTD1, COX11, STXBP4, HLF, MMD, DGKE, C17orf67, MSI2, ENSG00000280028, MRPS23, VEZF1, ENSG00000280233, DYNLL2, DYNLL2-DT, TSPOAP1-AS1, SKA2, AC025048.7, LOC100996660, NT5C, ENSG00000279035, SMIM5, TRIM47, MRPL38, FBF1,
SNHG16, AC015802.4, MIR636, LOC112268198, SOCS3, SOCS3-DT, EIF4A3, ENSG00000279259, SLC26A11, SGSH, ENSG00000289182, MAFG, FASN, RAB40B, ENSG00000289945, METRNL, ENSG00000289061, MYL12B, PPP4R1, ENSG00000263627, SPIRE1, RNMT, MIMS1, ROCK1, ABHD3,
TTC39C-AS1, KCTD1, CCDC178, RPRD1A, SMAD2, MYO5B, RTTN, LOC105372180, PTGR3, ENSG00000267287, SPMAP2, RNU6-2, ENSG00000267778, CIRBP-AS1, GAMT, PLK5, AC012615.4, CSNK1G2, IZUMO4, MOB3A, GNG7, KF456478.1, DOHH, CACTIN, MATK,
DAPK3, UBXN6, SEMA6B, AC005339.1, CATSPERD, LONP1, ENSG00000267299, MCOLN1, STXBP2, AC008763.1, MCEMP1, EVI5L, ELAVL1, ENSG00000289255, ZNF559, ZNF559-ZNF177, FBXL12, ICAM3, TYK2, SLC44A2, SMARCA4, LDLR, DOCK6, RAB3D, TMEM205,
CCDC159, RGL3, ZNF433-AS1, ZNF791, ZNF490, JUNB, FARSA, GADD45GIP1, LYL1, IL27RA, AC022098.2, ADGRL1-AS1, ADGRE5, NDUFB7, AC005785.1, AKAP8, CHERP, AC008764.6, MRPL34, GTPBP3, FCHO1, KCNN1, IL12RB1, PIK3R2, ENSG00000268173,
GDF1, CERS1, SUGP1, MAU2, PBX4, LPAR2, ENSG00000266904, ZNF56P, ZNF43, AC011474.2, PDCD5, TDRD12, AC008736.2, GPATCH1, KCTD15, USF2, ZNF146, ZNF565, ZNF567, ENSG00000225975, ZNF607, ENSG00000267552, ECH1, GMFG, ZFP36,
DYRK1B, PSMC4, TTC9B, BLVRB, SHKBP1, AXL, B9D2, ENSG00000255730, RPS19, ARHGEF1, DEDD2, XRCC1, PINLYP, ZNF180, BCAM, APOC1, KLC3, MYPOP, PNMA8A, DHX34, ENSG00000288827, KDELR1, RPL18, LOC105372432, HSD17B14,
KCNA7, GFY, AP2A1, PNKP, TBC1D17, AKT1S1, NR1H2, ENSG00000142539, LOC100133225, SPACA6, ZNF761, TPM3P9, TNNT1, HSPBP1, ZNF667-AS1, ZNF667, ZNF329, ENSG00000252211, ENSG00000288786, LOC105373422, GRHL1, LINC01376, MIR4757, KLHL29, PFN4,
GAREM2, OST4, LOC100505774, ALK, XDH, MEMO1, NDUFAF7, CEBPZ, PRKD3, PRKD3-DT, RMDN2, EPCAM, SPTBN1, ENSG00000227799, PPP4R3B-DT, PPP4R3B, BCL11A, VPS54, PPP3R1-AS1, MXD1, AC016700.3, EMX1, TPRKB, DUSP11, DGUOK-AS1,
TTC31, CCDC142, AUP1, HTRA2, LOC102724497, RNU2-63P, LOC105374852, ZNF2, ENSG00000289685, MRPS9, MRPS9-AS2, ROSSALIND, PAX8, AC110769.2, DBI, C2orf76, RALB, IWS1, SAP130, LINC03124, ZRANB3, CACNB4, AC079790.1, PKP4, CCDC148,
CD302, AC009961.4, AC008063.2, TTC21B, RAPGEF4, RAPGEF4-AS1, ENSG00000289296, LINC01305, IFT70B, ZNF804A, HIBCH, MYO1B, MYO1B-AS1, MARS2, KANSL1L, AC006994.2, FN1, ENSG00000230695, LINC01280, ZFAND2B, SPEG, WDFY1, ENSG00000286239, MRPL44, LOC124907995,
ARMC9, DIS3L2, DGKD, MSL3P1, ENSG00000279809, HES6, RNPEPL1, SNED1, ATG4B, THAP4, PDCD1, TRIB3, ENSG00000226644, ENSG00000286022, AL121899.4, PCED1A, VPS16, LZTS3, ENSG00000289183, SLC4A11, AL109976.1, PRNP, PCNA, CRLS1, MKKS,
TASP1, KIZ, ENSG00000230400, LOC124904963, CST3, PYGB, NINL, ENSG00000226465, BCL2L1, XKR7, COMMD7, ENSG00000285382, CBFA2T2, MMP24, CPNE1, RBM12, MYL9, LPIN3, SLC12A5, SLC12A5-AS1, ELMO2, PREX1, STAU1, ZNFX1, ZFAS1,
ENSG00000277830, SNORD12C, ENSG00000274760, UBE2V1, LINC01270, LINC01711, ENSG00000215440, NELFCD, ENSG00000285091, FAM217B, TAF4, LOC105372705, CABLES2, OGFR, OGFR-AS1, NKAIN4, ENSG00000268858, UCKL1, ZNF512B, SOX18, TCEA2, NRIP1, LTN1, USP16, AF129075.2,
SLC5A3, MRPS6, ENSG00000272657, PKNOX1, LRRC3, LRRC3-DT, LINC00334, ENSG00000288885, TMEM121B, LINC01664, CECR2, AC007666.2, SEPTIN5, TANGO2, ZDHHC8, RTN4R, ENSG00000284630, ZDHHC8BP, SGSM1, TPST2, ZNRF3-AS1, RHBDD3, EWSR1, LOC102723305, MTMR3,
TCN2, Z95114.4, NCF4-AS1, MPST, IL2RB, CDC42EP1, DNAL4, PDGFB, MGAT3, RPS19BP1, TNRC6B, ENSG00000261202, MRTFA, SLC25A17, RANGAP1, ZC3H7B, SMDT1, TCF20, ENSG00000182057, SERHL2, TTLL12, PNPLA5, SAMM50, PRR5, LOC730668,
ENSG00000197182, NHIP, LOC105377205, MLC1, AC000050.1, ARL8B, IL17RE, PRRT3, DPH3, OXNAD1, UBE2E2, UBE2E2-DT, RPL15, CMTM7, PDCD6IP, PDCD6IP-DT, GORASP1, TTC21A, LOC105377035, CCK, AC018358.1, ENSG00000289558, ZBTB47, ENSG00000230084, LOC124906232,
ABHD5, TMIE, SMARCC1, SHISA5, CELSR3, ENSG00000228350, RHOA, TCTA, ENSG00000290318, GMPPB, MIR5193, MST1R, AC105935.1, SEMA3F, SEMA3B, DOCK3, MIR4787, MANF, ENSG00000288988, GRM2, GNL3, PBRM1, STIMATE, STIMATE-MUSTN1, AC097015.1,
TASOR, IL17RD, CCDC137P1, PPP4R2, CHMP2B, MIR4795, CEP97, NAA50, ATP6V1A, FAM162A, PARP14, KALRN, ITGB5, OSBPL11, ZXDC, TPRA1, PODXL2, ENSG00000285600, FAM86HP, DNAJC13, RAB6B, RYK, SLC35G2, PIK3CB, LRRC78P,
TFDP2, PLS1, PAQR9, PAQR9-AS1, CHST2, GYG1, IQCJ-SCHIP1, ENSG00000240429, PARL, RPSAP31, ENSG00000283765, CAMK2N2, EPHB3, IGF2BP2, EIF4A2, AC112907.3, CCDC50, MB21D2, PLAAT1, ACAP2, APOD, TNK2, FBXO45, WDR53, SENP5,
ENSG00000289446, PIGZ, AC128709.1, ZNF718, ZNF141, ENSG00000251535, AC079140.6, ZNF721, ABCA11P, PCGF3, ZFYVE28, ADD1, LRPAP1, JAKMIP1-DT, RNA5SP152, FAM86KP, ENSG00000287154, CPEB2-DT, NCAPG, DCAF16, LCORL, ANAPC4, ENSG00000288940, DCUN1D4, ADAMTS3,
ANKRD17, ANKRD17-DT, FAM47E-STBD1, ENSG00000289379, GPAT3, GPRIN3, EIF4E, AC019131.1, OSTC, ENSG00000288913, ELOVL6, FAM241A, TIFA, NEUROG2, FGF2, ENSG00000245112, NR3C2, ENSG00000287292, SH3RF1, NEK1, HPF1, ENSG00000198948, GALNT7, GALNT7-DT, GLRA3,
CYP4V2, FLJ38576, SDHA, CCDC127, ENSG00000260774, ENSG00000286001, ZDHHC11B, LOC124906471, AC116351.2, NKD2, CLPTM1L, ENSG00000286388, ENSG00000188002, SDHAP3, MRPL36, CPLANE1, CPLANE1-AS1, OSMR, ENSG00000249740, PTGER4, ENSG00000289540, PAIP1, EMB, PLPP1, OCLN,
CERT1, F2RL1, ENSG00000289924, CMYA5, ATG10, CCNH, ENSG00000285190, MEF2C, CETN3, CETN3-AS1, ARB2A, ARB2A-DT, SLF1, KIAA0825, AC025766.1, FABP5P5, ERAP1, PAM, TSLP, FEM1C, SRFBP1, PPIC, ENSG00000249996, PRDM6, AC113398.2,
MIR1289-2, RNU6-1148P, HSPA9, MIR6831, RELL2, HDAC3, GNPDA1, DPYSL3, GRPEL2, ENSG00000285736, HMGXB3, TIGD6, NKX2-5, CPEB4, SFXN1, NOP16, HIGD2A, DOK3, CNOT6, MGAT1, ENSG00000280161, AL139095.5, ENSG00000285219, TFAP2A, ELOVL2,
ELOVL2-AS1, ATXN1, ENSG00000229931, H4C1, HFE, H2BC5, ENSG00000289117, HMGN4, H4C13, DDX39B, DDX39B-AS1, TNF, CSNK2B, GPANK1, ENSG00000263020, PHF1, LINC00336, GRM4, TFEB, PEX6, MRPL2, KLC4, ENSG00000272170, TMEM63B, MRPL14,
NFKBIE, RUNX2, RCAN2-DT, DST, SH3BGRL2, ELOVL4, LOC124901351, TBX18, PM20D2, PM20D2-AS1, GPR63, FAXC, PRDM1, CEP57L1, MICAL1, PEX7, STX11, ADGB, ADGB-DT, ZC3H12D, GINM1, RAET1E-AS1, MTHFD1L, AKAP12, FBXO5,
AL080276.2, MTRF1L, RPL31P29, ZDHHC14, AL117344.2, DYNLT1, MAP3K4, MAP3K4-AS1, AL445307.1, DLL1, PRKAR1B-AS1, CHLSN, ELFN1, LFNG, AP5Z1, ENSG00000290091, FAM220A, SMIM10L3, ENSG00000290835, ENSG00000233108, CDCA7L, SNHG26, ENSG00000289109, NFE2L3, ZNRF2

Transcription factor: EGR1 (early growth response 1)
